Phenotype: increased effector memory CD4-positive, alpha-beta T cell number
Species: Mus musculus
Database: Mouse Genome Informatics, Mammalian Phenotype annotations of single-gene genotypes
Description: increased number of CD4-positive, alpha-beta memory T cells with the phenotype CCR7-negative, CD127-positive, CD45RO-positive, and CD25-negative
Identifier: MP:0010844
Synonyms: increased effector CD4-positive, alpha-beta memory T cell number; increased effector CD4-positive, alpha-beta memory T lymphocyte number; increased effector CD4-positive, alpha-beta memory T-cell number; increased effector CD4-positive, alpha-beta memory T-lymphocyte number; increased effector memory CD4-positive, alpha-beta T lymphocyte number; increased effector memory CD4-positive, alpha-beta T-cell number
Parent terms: is a increased CD4-positive, alpha-beta memory T cell number; is a abnormal effector memory CD4-positive, alpha-beta T cell morphology; is a abnormal effector memory CD4-positive, alpha-beta T cell number

Genes whose perturbation gives this phenotype (41):
- Rel (Rel proto-oncogene, NFKB subunit): Rel<M1Btlr>/Rel<M1Btlr>
- Dock2 (dedicator of cyto-kinesis 2): Dock2<m11Btlr>/Dock2<m11Btlr>
- Nckap1l (NCK associated protein 1 like): Nckap1l<m1Btlr>/Nckap1l<m1Btlr>
- Prkdc (protein kinase, DNA activated, catalytic polypeptide): Prkdc<m7Btlr>/Prkdc<m7Btlr>; Prkdc<m12Btlr>/Prkdc<m12Btlr>; Prkdc<m13Btlr>/Prkdc<m13Btlr>; 2 more
- Pnp (purine-nucleoside phosphorylase): Pnp<m2Btlr>/Pnp<m2Btlr>
- Rasgrp1 (RAS guanyl releasing protein 1): Rasgrp1<m1Anu>/Rasgrp1<m1Anu> PMID:24336796; Rasgrp1<m1Btlr>/Rasgrp1<m1Btlr>; Rasgrp1<m2Btlr>/Rasgrp1<m2Btlr>; 1 more
- Ptprc (protein tyrosine phosphatase receptor type C): Ptprc<m7Btlr>/Ptprc<m7Btlr>; Ptprc<M9Btlr>/Ptprc<M9Btlr>
- Zc3h12c (zinc finger CCCH type containing 12C): Zc3h12c<tm2d(EUCOMM)Hmgu>/Zc3h12c<tm2d(EUCOMM)Hmgu> PMID:31126966
- Tnfrsf9 (tumor necrosis factor receptor superfamily, member 9): Tnfrsf9<m1Btlr>/Tnfrsf9<m1Btlr>
- Casp8 (caspase 8): Casp8<m1Btlr>/Casp8<m1Btlr>
- Zap70 (zeta-chain (TCR) associated protein kinase): Zap70<m5Btlr>/Zap70<m5Btlr>; Zap70<m6Btlr>/Zap70<m6Btlr>
- Atm (ataxia telangiectasia mutated): Atm<m2Btlr>/Atm<m2Btlr>; Atm<m6Btlr>/Atm<m6Btlr>
- Rorc (RAR-related orphan receptor gamma): Rorc<m3Btlr>/Rorc<m3Btlr>
- Rac2 (Rac family small GTPase 2): Rac2<M4Btlr>/Rac2<M4Btlr>; Rac2<M4Btlr>/Rac2<+>
- Tlr7 (toll-like receptor 7): Tlr7<em2Anu>/Tlr7<em2Anu> PMID:35477763; Tlr7<em2Anu>/Y PMID:35477763
- Fbxo7 (F-box protein 7): Fbxo7<tm1a(EUCOMM)Wtsi>/Fbxo7<tm1a(EUCOMM)Wtsi> PMID:30840666
- Stat1 (signal transducer and activator of transcription 1): Stat1<m5Btlr>/Stat1<m5Btlr>
- Dclre1c (DNA cross-link repair 1C): Dclre1c<M2Btlr>/Dclre1c<M2Btlr>; Dclre1c<m3Btlr>/Dclre1c<m3Btlr>
- Vav1 (vav guanine nucleotide exchange factor 1): Vav1<m1Btlr>/Vav1<m1Btlr>; Vav1<M4Btlr>/Vav1<M4Btlr>
- Ctsl (cathepsin L): Ctsl<m1Btlr>/Ctsl<m1Btlr>
- Il2rb (interleukin 2 receptor, beta chain): Il2rb<m1Btlr>/Il2rb<m1Btlr>
- Lig4 (ligase IV, DNA, ATP-dependent): Lig4<m1Btlr>/Lig4<m1Btlr>; Lig4<m2Btlr>/Lig4<m2Btlr>
- Itk (IL2 inducible T cell kinase): Itk<m2Btlr>/Itk<m2Btlr>
- Xrcc5 (X-ray repair complementing 5): Xrcc5<m1Btlr>/Xrcc5<m1Btlr>
- Dock8 (dedicator of cytokinesis 8): Dock8<m4Btlr>/Dock8<m4Btlr>
- Fas (Fas cell surface death receptor): Fas<m2Btlr>/Fas<m2Btlr>
- Ptpn22 (protein tyrosine phosphatase, non-receptor type 22 (lymphoid)): Ptpn22<tm1.1Draw>/Ptpn22<tm1.1Draw> PMID:23619366
- Themis (thymocyte selection associated): Themis<m2Btlr>/Themis<m2Btlr>; Themis<m3Btlr>/Themis<m3Btlr>; Themis<m5Btlr>/Themis<m5Btlr>
- Jak3 (Janus kinase 3): Jak3<m1Btlr>/Jak3<m1Btlr>; Jak3<m8Btlr>/Jak3<m8Btlr>
- Lmbr1l (limb region 1 like): Lmbr1l<m1Btlr>/Lmbr1l<m1Btlr> PMID:31073040
- Diaph1 (diaphanous related formin 1): Diaph1<m3Btlr>/Diaph1<m3Btlr>
- Stk4 (serine/threonine kinase 4): Stk4<m2Btlr>/Stk4<m2Btlr>
- Dck (deoxycytidine kinase): Dck<memi>/Dck<memi> PMID:22407915
- Tcf12 (transcription factor 12): Tcf12<M2Btlr>/Tcf12<M2Btlr>
- Ctla4 (cytotoxic T-lymphocyte-associated protein 4): Ctla4<m1Btlr>/Ctla4<m1Btlr>
- Itgb2 (integrin beta 2): Itgb2<m3Btlr>/Itgb2<m3Btlr>; Itgb2<M4Btlr>/Itgb2<M4Btlr>
- Inpp5d (inositol polyphosphate-5-phosphatase D): Inpp5d<m5Btlr>/Inpp5d<m5Btlr>
- Dicer1 (dicer 1, ribonuclease type III): Dicer1<m1Btlr>/Dicer1<m1Btlr>
- Lepr (leptin receptor): Lepr<m8Btlr>/Lepr<m8Btlr>
- Ikzf1 (IKAROS family zinc finger 1): Ikzf1<m1Btlr>/Ikzf1<m1Btlr>; Ikzf1<m2Btlr>/Ikzf1<m2Btlr>
- Ptpn6 (protein tyrosine phosphatase, non-receptor type 6): Ptpn6<m4Btlr>/Ptpn6<m4Btlr>
